# abnormal paired-pulse facilitation

Organism: Mus musculus (genes given as human orthologs)
Source: Harmonizome dataset MPO Gene-Phenotype Associations
Set type: phenotype
Association: gene-phenotype associations from phenotyping studies of knockout mice
Measurement: association by various assays depending on phenotype

defects in the enhanced response of central synapses when activated twice in rapid succession; indicative of defects in short-term plasticity due to lack of increase of neurotransmitter release at the second stimulus (Mammalian Phenotype Ontology, MP_0002918)

Genes (44):
- ADD2 (adducin 2)
- ATXN1 (ataxin 1)
- BACE1 (beta-secretase 1)
- CACNA1A (calcium voltage-gated channel subunit alpha1 A)
- CADPS2 (calcium dependent secretion activator 2)
- CAMK2A (calcium/calmodulin dependent protein kinase II alpha)
- CHRD (chordin)
- CHRM1 (cholinergic receptor muscarinic 1)
- CNR1 (cannabinoid receptor 1)
- CSPG5 (chondroitin sulfate proteoglycan 5)
- DLG4 (discs large MAGUK scaffold protein 4)
- EHMT1 (euchromatic histone lysine methyltransferase 1)
- FBXL20 (F-box and leucine rich repeat protein 20)
- FGF22 (fibroblast growth factor 22)
- FOXP2 (forkhead box P2)
- GDI1 (GDP dissociation inhibitor 1)
- GRIK2 (glutamate ionotropic receptor kainate type subunit 2)
- GRIK3 (glutamate ionotropic receptor kainate type subunit 3)
- GRM4 (glutamate metabotropic receptor 4)
- HTR1A (5-hydroxytryptamine receptor 1A)
- KCNA1 (potassium voltage-gated channel subfamily A member 1)
- LYNX1 (Ly6/neurotoxin 1)
- MAPK9 (mitogen-activated protein kinase 9)
- MAPT (microtubule associated protein tau)
- PFN2 (profilin 2)
- PTN (pleiotrophin)
- PTPRD (protein tyrosine phosphatase receptor type D)
- RAB3GAP1 (RAB3 GTPase activating protein catalytic subunit 1)
- RIMS1 (regulating synaptic membrane exocytosis 1)
- SCT (secretin)
- SLC8A2 (solute carrier family 8 member A2)
- SNAP25 (synaptosome associated protein 25)
- SNPH (syntaphilin)
- SPRED1 (sprouty related EVH1 domain containing 1)
- STON2 (stonin 2)
- STX1A (syntaxin 1A)
- STXBP5 (syntaxin binding protein 5)
- SYN1 (synapsin I)
- SYT2 (synaptotagmin 2)
- TNIK (TRAF2 and NCK interacting kinase)
- UCHL1 (ubiquitin C-terminal hydrolase L1)
- UNC13C (unc-13 homolog C)
- USP14 (ubiquitin specific peptidase 14)
- VDAC3 (voltage dependent anion channel 3)

Link: http://www.informatics.jax.org/searches/Phat.cgi?id=MP:0002918
